# IRF4 (interferon regulatory factor 4)

Organism: Homo sapiens
Source: LncTarD

Positively regulated targets (2):
- SOX2-OT (SOX2 overlapping transcript): Cholangiocarcinoma, transcriptional regulation, PI3K/AKT signaling pathway(+);cell proliferation(+);cell metastasis(+); PMID 30556855
- TEX41 (testis expressed 41): Melanoma, cell proliferation(+);cell migration(+);cell invasion(+);apoptosis process(-); PMID 34915882
